cytokine-mediated signaling pathway (GO:0019221)
Gallus gallus, miEAA, GO Annotations indirect mature

microRNAs (1):
- gga-miR-146b-3p
